# actin cytoskeleton organization (GO:0030036)

Organism: Homo sapiens
Source: miEAA, GO Annotations indirect mature

microRNAs (1592):
hsa-miR-3609, hsa-miR-6766-5p, hsa-miR-4283, hsa-miR-548k, hsa-miR-548f-5p, hsa-miR-4456, hsa-miR-6826-3p, hsa-miR-3158-3p, hsa-miR-3160-3p, hsa-miR-7109-5p, hsa-miR-4520-3p, hsa-miR-4786-5p, hsa-miR-129-5p, hsa-miR-548bb-3p, hsa-miR-4747-5p, hsa-miR-4736, hsa-miR-483-5p, hsa-miR-5700, hsa-miR-33b-5p, hsa-miR-4434, hsa-miR-127-5p, hsa-miR-3156-3p, hsa-miR-4533, hsa-miR-6127, hsa-miR-4438,
hsa-miR-6734-3p, hsa-miR-6791-5p, hsa-miR-3913-5p, hsa-miR-4266, hsa-miR-372-5p, hsa-miR-143-5p, hsa-miR-4716-3p, hsa-miR-6825-5p, hsa-miR-31-3p, hsa-miR-5701, hsa-miR-1914-3p, hsa-miR-3663-3p, hsa-miR-5591-5p, hsa-miR-423-5p, hsa-miR-140-3p, hsa-miR-7-5p, hsa-miR-873-3p, hsa-miR-8064, hsa-miR-7111-3p, hsa-miR-6506-5p, hsa-miR-107, hsa-miR-99a-5p, hsa-miR-4639-5p, hsa-miR-605-3p, hsa-miR-4750-3p,
hsa-miR-8059, hsa-miR-6511a-3p, hsa-miR-6802-5p, hsa-miR-6818-5p, hsa-miR-4789-3p, hsa-miR-30b-5p, hsa-miR-195-5p, hsa-miR-4668-3p, hsa-miR-153-5p, hsa-miR-5583-5p, hsa-miR-1226-3p, hsa-miR-34b-5p, hsa-miR-1323, hsa-miR-1265, hsa-miR-490-5p, hsa-miR-6132, hsa-let-7i-5p, hsa-miR-765, hsa-miR-4320, hsa-miR-133b, hsa-miR-6845-5p, hsa-miR-6783-3p, hsa-let-7b-5p, hsa-miR-4710, hsa-miR-708-5p,
hsa-miR-873-5p, hsa-miR-6847-3p, hsa-miR-205-5p, hsa-miR-4703-3p, hsa-miR-296-3p, hsa-miR-6771-3p, hsa-miR-4732-3p, hsa-miR-548u, hsa-miR-106a-3p, hsa-let-7e-5p, hsa-miR-576-3p, hsa-miR-3667-3p, hsa-miR-6884-3p, hsa-miR-6867-5p, hsa-miR-3121-3p, hsa-miR-6837-5p, hsa-miR-920, hsa-miR-454-3p, hsa-miR-2278, hsa-miR-6848-3p, hsa-miR-6079, hsa-miR-711, hsa-miR-484, hsa-miR-4646-5p, hsa-miR-4748,
hsa-miR-6511a-5p, hsa-miR-4452, hsa-miR-4680-5p, hsa-miR-146b-5p, hsa-miR-4284, hsa-miR-769-3p, hsa-miR-7107-5p, hsa-miR-205-3p, hsa-miR-548an, hsa-miR-506-3p, hsa-miR-1229-3p, hsa-miR-5190, hsa-miR-208a-5p, hsa-miR-450b-3p, hsa-miR-6165, hsa-miR-1281, hsa-miR-938, hsa-miR-2355-3p, hsa-miR-320e, hsa-miR-363-3p, hsa-miR-4657, hsa-miR-1908-3p, hsa-miR-3944-5p, hsa-miR-6791-3p, hsa-miR-149-3p,
hsa-miR-4778-5p, hsa-miR-3650, hsa-miR-130a-3p, hsa-miR-128-1-5p, hsa-miR-548az-3p, hsa-miR-7153-3p, hsa-miR-27b-3p, hsa-miR-3202, hsa-miR-6768-3p, hsa-miR-148a-3p, hsa-miR-3160-5p, hsa-miR-4301, hsa-miR-1233-3p, hsa-miR-4698, hsa-miR-1237-3p, hsa-miR-578, hsa-miR-146a-5p, hsa-miR-4768-3p, hsa-miR-8061, hsa-miR-3663-5p, hsa-miR-1197, hsa-miR-4760-3p, hsa-miR-27a-3p, hsa-miR-6852-3p, hsa-miR-4418,
hsa-miR-1470, hsa-miR-618, hsa-let-7g-3p, hsa-miR-4497, hsa-miR-4486, hsa-miR-6516-5p, hsa-miR-7850-5p, hsa-miR-1304-3p, hsa-miR-9-3p, hsa-miR-3617-5p, hsa-miR-6729-3p, hsa-miR-4302, hsa-miR-3139, hsa-miR-93-3p, hsa-miR-3180, hsa-miR-3921, hsa-miR-105-5p, hsa-miR-4319, hsa-miR-3688-5p, hsa-miR-6124, hsa-miR-144-3p, hsa-miR-3190-5p, hsa-miR-500a-5p, hsa-miR-519c-3p, hsa-miR-7851-3p,
hsa-miR-147a, hsa-miR-298, hsa-miR-412-3p, hsa-miR-889-5p, hsa-miR-5681a, hsa-miR-450a-1-3p, hsa-miR-644a, hsa-miR-762, hsa-let-7g-5p, hsa-miR-1277-5p, hsa-miR-193a-3p, hsa-miR-301b-5p, hsa-miR-34a-5p, hsa-miR-4653-3p, hsa-miR-302e, hsa-miR-30d-3p, hsa-miR-661, hsa-miR-2909, hsa-miR-4445-5p, hsa-miR-4635, hsa-miR-320b, hsa-miR-1247-3p, hsa-miR-375-3p, hsa-miR-3680-3p, hsa-miR-490-3p,
hsa-miR-30d-5p, hsa-miR-4667-3p, hsa-miR-8055, hsa-miR-4458, hsa-miR-4675, hsa-miR-6865-3p, hsa-miR-8076, hsa-miR-145-5p, hsa-miR-3117-5p, hsa-miR-4772-3p, hsa-miR-3655, hsa-miR-3141, hsa-miR-6740-3p, hsa-miR-1236-3p, hsa-miR-6795-5p, hsa-miR-3664-3p, hsa-miR-497-5p, hsa-miR-215-5p, hsa-miR-4300, hsa-miR-587, hsa-miR-101-5p, hsa-miR-33b-3p, hsa-miR-548w, hsa-miR-30e-5p, hsa-miR-4650-5p,
hsa-miR-548aj-5p, hsa-miR-4701-5p, hsa-miR-6720-3p, hsa-miR-4662a-5p, hsa-miR-4257, hsa-miR-1469, hsa-miR-1291, hsa-miR-130b-3p, hsa-miR-664a-3p, hsa-miR-1296-5p, hsa-miR-4766-5p, hsa-miR-200c-3p, hsa-miR-1538, hsa-miR-6736-5p, hsa-miR-3666, hsa-miR-548aj-3p, hsa-miR-664b-5p, hsa-miR-6887-3p, hsa-miR-548a-5p, hsa-miR-6875-3p, hsa-miR-5580-3p, hsa-miR-1184, hsa-miR-6738-3p, hsa-miR-4491, hsa-miR-4310,
hsa-miR-1207-5p, hsa-miR-3149, hsa-miR-513a-5p, hsa-miR-6805-5p, hsa-miR-5189-5p, hsa-miR-455-5p, hsa-miR-320c, hsa-miR-1260b, hsa-miR-32-3p, hsa-miR-4652-5p, hsa-miR-129-1-3p, hsa-miR-802, hsa-miR-302b-3p, hsa-miR-378a-5p, hsa-miR-30b-3p, hsa-miR-6794-5p, hsa-miR-3674, hsa-miR-876-3p, hsa-miR-545-3p, hsa-miR-610, hsa-miR-27a-5p, hsa-miR-30c-1-3p, hsa-miR-6500-3p, hsa-miR-221-5p, hsa-miR-29b-2-5p,
hsa-miR-548j-3p, hsa-miR-573, hsa-miR-4716-5p, hsa-miR-224-5p, hsa-miR-4770, hsa-miR-3606-5p, hsa-miR-520h, hsa-miR-6817-3p, hsa-miR-4790-3p, hsa-miR-4293, hsa-miR-5695, hsa-miR-4680-3p, hsa-miR-3619-3p, hsa-miR-16-5p, hsa-miR-7154-3p, hsa-miR-4274, hsa-miR-1253, hsa-miR-125b-5p, hsa-miR-133a-3p, hsa-miR-4722-3p, hsa-miR-6510-5p, hsa-miR-940, hsa-miR-200b-3p, hsa-miR-301a-3p, hsa-miR-6732-3p,
hsa-miR-548j-5p, hsa-miR-1199-5p, hsa-miR-4725-3p, hsa-miR-4753-3p, hsa-miR-8083, hsa-miR-6763-5p, hsa-miR-4263, hsa-miR-378g, hsa-miR-3918, hsa-miR-4632-5p, hsa-miR-3919, hsa-miR-520a-3p, hsa-miR-6808-5p, hsa-miR-1915-3p, hsa-miR-548d-3p, hsa-miR-505-3p, hsa-miR-4728-5p, hsa-miR-141-5p, hsa-miR-4260, hsa-miR-613, hsa-miR-6748-5p, hsa-miR-6769a-3p, hsa-miR-3658, hsa-miR-4435, hsa-miR-6884-5p,
hsa-miR-1302, hsa-miR-4251, hsa-miR-7844-5p, hsa-miR-3179, hsa-miR-4295, hsa-miR-1307-3p, hsa-miR-4762-5p, hsa-miR-6829-5p, hsa-miR-5698, hsa-miR-544a, hsa-miR-543, hsa-miR-548am-3p, hsa-miR-520a-5p, hsa-miR-1208, hsa-miR-4510, hsa-miR-4450, hsa-miR-4520-2-3p, hsa-miR-4423-5p, hsa-miR-937-5p, hsa-miR-4795-3p, hsa-miR-4659a-3p, hsa-miR-1284, hsa-miR-222-3p, hsa-miR-3924, hsa-miR-216b-3p,
hsa-miR-4731-5p, hsa-miR-6758-3p, hsa-miR-646, hsa-miR-3909, hsa-miR-3148, hsa-miR-6835-3p, hsa-miR-616-3p, hsa-miR-330-3p, hsa-miR-6823-5p, hsa-miR-10a-5p, hsa-miR-8054, hsa-miR-7162-5p, hsa-miR-5100, hsa-miR-6806-3p, hsa-miR-4717-3p, hsa-miR-329-3p, hsa-miR-623, hsa-miR-3664-5p, hsa-miR-302c-5p, hsa-miR-4329, hsa-miR-4726-5p, hsa-miR-1228-5p, hsa-miR-106b-3p, hsa-miR-548l, hsa-miR-6796-3p,
hsa-miR-520d-3p, hsa-miR-548as-5p, hsa-miR-4286, hsa-miR-208b-3p, hsa-miR-485-5p, hsa-miR-6731-5p, hsa-miR-4799-3p, hsa-miR-6716-5p, hsa-miR-4768-5p, hsa-miR-493-5p, hsa-miR-744-5p, hsa-miR-5787, hsa-miR-411-3p, hsa-miR-1257, hsa-miR-4436b-5p, hsa-miR-5006-3p, hsa-miR-548a-3p, hsa-miR-887-5p, hsa-miR-4276, hsa-miR-1178-3p, hsa-miR-4468, hsa-miR-5007-3p, hsa-miR-4769-3p, hsa-miR-935, hsa-miR-370-3p,
hsa-miR-6742-5p, hsa-miR-3614-3p, hsa-miR-135b-3p, hsa-miR-95-5p, hsa-miR-4479, hsa-miR-1295b-5p, hsa-miR-3155a, hsa-miR-181a-2-3p, hsa-miR-7159-5p, hsa-miR-219b-3p, hsa-miR-6819-5p, hsa-miR-302b-5p, hsa-miR-4733-5p, hsa-miR-299-3p, hsa-miR-6726-5p, hsa-miR-6738-5p, hsa-miR-5192, hsa-miR-8084, hsa-miR-15a-3p, hsa-miR-6133, hsa-miR-581, hsa-miR-122b-3p, hsa-miR-4756-3p, hsa-miR-301a-5p, hsa-miR-3192-5p,
hsa-miR-6737-5p, hsa-miR-6775-5p, hsa-miR-101-3p, hsa-miR-619-3p, hsa-miR-3616-5p, hsa-miR-18a-3p, hsa-miR-6838-5p, hsa-miR-381-3p, hsa-miR-3194-5p, hsa-miR-185-3p, hsa-miR-28-5p, hsa-miR-4652-3p, hsa-miR-505-5p, hsa-miR-4739, hsa-miR-25-5p, hsa-miR-31-5p, hsa-miR-3689d, hsa-miR-3662, hsa-miR-1224-3p, hsa-miR-4449, hsa-miR-5193, hsa-miR-424-5p, hsa-miR-642a-5p, hsa-miR-632, hsa-miR-3170,
hsa-miR-4632-3p, hsa-miR-338-5p, hsa-miR-766-5p, hsa-miR-133a-5p, hsa-miR-1306-5p, hsa-miR-7-1-3p, hsa-miR-5003-3p, hsa-miR-3973, hsa-miR-485-3p, hsa-miR-7703, hsa-miR-5586-3p, hsa-miR-4693-3p, hsa-miR-195-3p, hsa-miR-548y, hsa-miR-1185-1-3p, hsa-miR-6814-5p, hsa-miR-519b-3p, hsa-miR-6878-5p, hsa-miR-8063, hsa-miR-6736-3p, hsa-miR-6815-5p, hsa-miR-3620-5p, hsa-miR-6860, hsa-miR-202-3p, hsa-miR-548aq-5p,
hsa-miR-4745-3p, hsa-miR-3916, hsa-miR-23a-3p, hsa-miR-6833-3p, hsa-miR-3151-5p, hsa-miR-3686, hsa-miR-6779-3p, hsa-miR-1269b, hsa-miR-1250-3p, hsa-miR-6086, hsa-miR-6720-5p, hsa-miR-603, hsa-miR-150-5p, hsa-miR-6769b-3p, hsa-miR-452-5p, hsa-miR-1321, hsa-miR-6840-3p, hsa-miR-3187-3p, hsa-miR-676-5p, hsa-miR-6501-5p, hsa-miR-297, hsa-miR-5004-3p, hsa-miR-20a-5p, hsa-miR-4471, hsa-miR-3925-5p,
hsa-miR-6851-5p, hsa-miR-1289, hsa-miR-200b-5p, hsa-miR-3610, hsa-miR-591, hsa-miR-3622b-3p, hsa-miR-7151-5p, hsa-miR-339-5p, hsa-miR-3616-3p, hsa-miR-3150a-3p, hsa-miR-4453, hsa-miR-4753-5p, hsa-miR-6515-5p, hsa-miR-2115-3p, hsa-miR-4666a-5p, hsa-miR-3198, hsa-miR-877-5p, hsa-miR-520d-5p, hsa-miR-6753-5p, hsa-miR-335-3p, hsa-miR-3941, hsa-miR-3915, hsa-miR-4261, hsa-miR-6509-3p, hsa-miR-3652,
hsa-miR-1180-5p, hsa-miR-324-3p, hsa-miR-7114-3p, hsa-miR-4296, hsa-miR-1304-5p, hsa-miR-23b-3p, hsa-miR-4762-3p, hsa-miR-4252, hsa-miR-4775, hsa-miR-3934-5p, hsa-miR-6778-3p, hsa-miR-4487, hsa-miR-7161-5p, hsa-miR-1183, hsa-miR-8087, hsa-miR-4529-5p, hsa-miR-4522, hsa-miR-6834-3p, hsa-miR-519d-3p, hsa-miR-6513-3p, hsa-miR-4430, hsa-miR-3935, hsa-miR-188-5p, hsa-miR-1293, hsa-miR-4282,
hsa-miR-574-3p, hsa-miR-5197-3p, hsa-miR-4755-3p, hsa-miR-6849-3p, hsa-miR-5189-3p, hsa-miR-626, hsa-miR-548t-3p, hsa-miR-216b-5p, hsa-miR-4795-5p, hsa-miR-6514-5p, hsa-miR-548av-5p, hsa-miR-4423-3p, hsa-miR-6859-5p, hsa-miR-452-3p, hsa-miR-1252-5p, hsa-miR-6886-3p, hsa-miR-3660, hsa-miR-5007-5p, hsa-miR-369-3p, hsa-miR-4685-5p, hsa-miR-497-3p, hsa-miR-6866-3p, hsa-miR-769-5p, hsa-miR-6827-5p, hsa-miR-4801,
hsa-miR-455-3p, hsa-miR-3689a-3p, hsa-miR-98-5p, hsa-miR-888-3p, hsa-miR-6131, hsa-miR-629-3p, hsa-miR-29c-3p, hsa-miR-155-5p, hsa-miR-377-3p, hsa-miR-4665-3p, hsa-miR-511-3p, hsa-miR-362-3p, hsa-miR-204-5p, hsa-miR-548am-5p, hsa-miR-24-3p, hsa-miR-3152-5p, hsa-miR-657, hsa-miR-3190-3p, hsa-miR-345-3p, hsa-miR-6781-3p, hsa-miR-548t-5p, hsa-miR-519e-3p, hsa-miR-548i, hsa-miR-6081, hsa-miR-126-3p,
hsa-miR-4799-5p, hsa-miR-6768-5p, hsa-miR-6516-3p, hsa-miR-137-3p, hsa-miR-6801-5p, hsa-miR-6894-5p, hsa-let-7c-5p, hsa-miR-1206, hsa-miR-548c-5p, hsa-miR-5010-3p, hsa-miR-5571-5p, hsa-miR-6499-3p, hsa-miR-409-3p, hsa-miR-4749-5p, hsa-miR-4718, hsa-miR-379-3p, hsa-miR-6815-3p, hsa-miR-4524b-5p, hsa-miR-4802-3p, hsa-miR-6875-5p, hsa-miR-4477a, hsa-miR-1248, hsa-miR-146a-3p, hsa-miR-4743-5p, hsa-miR-4659b-3p,
hsa-miR-6838-3p, hsa-miR-625-3p, hsa-miR-4786-3p, hsa-miR-6501-3p, hsa-miR-4797-5p, hsa-miR-580-3p, hsa-miR-6892-3p, hsa-miR-6809-3p, hsa-miR-630, hsa-miR-1908-5p, hsa-miR-4483, hsa-miR-1264, hsa-miR-4262, hsa-miR-2467-5p, hsa-miR-122-3p, hsa-miR-5093, hsa-miR-593-3p, hsa-miR-1294, hsa-miR-8073, hsa-miR-3692-3p, hsa-miR-148b-3p, hsa-miR-4690-3p, hsa-miR-6853-3p, hsa-miR-6890-5p, hsa-miR-4645-3p,
hsa-miR-4433a-3p, hsa-miR-5194, hsa-miR-4797-3p, hsa-miR-184, hsa-miR-1245b-3p, hsa-miR-548ak, hsa-miR-4763-3p, hsa-miR-6779-5p, hsa-miR-222-5p, hsa-miR-182-5p, hsa-miR-6891-5p, hsa-miR-6512-3p, hsa-miR-1343-3p, hsa-miR-7155-5p, hsa-miR-7977, hsa-miR-590-3p, hsa-miR-3529-3p, hsa-miR-211-5p, hsa-miR-331-5p, hsa-miR-1266-3p, hsa-miR-3928-5p, hsa-miR-3180-5p, hsa-miR-5692c, hsa-miR-6747-3p, hsa-miR-5088-5p,
hsa-miR-4538, hsa-miR-503-5p, hsa-miR-15a-5p, hsa-miR-1292-5p, hsa-miR-520b-3p, hsa-miR-5008-5p, hsa-miR-320a-3p, hsa-miR-6873-5p, hsa-miR-5685, hsa-miR-4443, hsa-miR-6758-5p, hsa-miR-374a-3p, hsa-miR-4304, hsa-miR-4703-5p, hsa-miR-6862-3p, hsa-miR-7162-3p, hsa-miR-5705, hsa-miR-4687-3p, hsa-miR-19a-3p, hsa-miR-17-5p, hsa-miR-6800-3p, hsa-miR-6782-5p, hsa-miR-3163, hsa-miR-4472, hsa-miR-3614-5p,
hsa-miR-532-3p, hsa-miR-6881-5p, hsa-miR-6787-3p, hsa-miR-451b, hsa-miR-5584-3p, hsa-miR-4661-5p, hsa-miR-6883-3p, hsa-miR-4478, hsa-miR-4713-5p, hsa-miR-300, hsa-miR-4691-5p, hsa-miR-558, hsa-miR-5011-5p, hsa-miR-7106-3p, hsa-miR-584-5p, hsa-miR-6868-5p, hsa-miR-4436b-3p, hsa-miR-3191-5p, hsa-miR-539-3p, hsa-miR-656-3p, hsa-miR-382-5p, hsa-miR-181a-5p, hsa-miR-3910, hsa-miR-5002-5p, hsa-miR-371a-5p,
hsa-miR-215-3p, hsa-miR-1537-5p, hsa-miR-10b-3p, hsa-miR-223-5p, hsa-miR-1471, hsa-miR-4526, hsa-miR-372-3p, hsa-miR-4690-5p, hsa-miR-4789-5p, hsa-miR-3199, hsa-miR-548e-3p, hsa-miR-193b-5p, hsa-miR-4742-3p, hsa-miR-891a-3p, hsa-miR-519a-3p, hsa-miR-520c-3p, hsa-miR-4646-3p, hsa-miR-4311, hsa-miR-371b-3p, hsa-miR-663a, hsa-miR-3929, hsa-miR-2053, hsa-miR-3184-5p, hsa-miR-548x-3p, hsa-miR-4757-5p,
hsa-miR-6770-5p, hsa-miR-16-1-3p, hsa-miR-5090, hsa-miR-670-3p, hsa-miR-1277-3p, hsa-miR-9500, hsa-miR-32-5p, hsa-miR-3188, hsa-miR-6810-5p, hsa-miR-612, hsa-miR-4740-3p, hsa-miR-6077, hsa-miR-8077, hsa-miR-4446-3p, hsa-miR-4782-3p, hsa-miR-378a-3p, hsa-miR-708-3p, hsa-miR-103a-3p, hsa-miR-4496, hsa-miR-4537, hsa-miR-4670-5p, hsa-miR-3942-5p, hsa-miR-4733-3p, hsa-miR-624-3p, hsa-miR-3174,
hsa-miR-6856-5p, hsa-miR-6513-5p, hsa-miR-4780, hsa-miR-1185-5p, hsa-miR-302d-3p, hsa-miR-4720-3p, hsa-miR-1298-5p, hsa-let-7d-5p, hsa-miR-760, hsa-miR-2110, hsa-miR-5688, hsa-miR-4298, hsa-miR-2682-5p, hsa-miR-363-5p, hsa-miR-1910-5p, hsa-miR-128-2-5p, hsa-miR-135a-3p, hsa-miR-6793-5p, hsa-miR-6799-5p, hsa-miR-23b-5p, hsa-miR-1227-5p, hsa-miR-6891-3p, hsa-miR-325, hsa-miR-877-3p, hsa-miR-5590-5p,
hsa-miR-183-5p, hsa-miR-4755-5p, hsa-miR-92a-1-5p, hsa-miR-346, hsa-miR-4516, hsa-let-7a-5p, hsa-miR-514b-3p, hsa-miR-192-5p, hsa-miR-5587-5p, hsa-miR-425-3p, hsa-miR-4448, hsa-miR-513a-3p, hsa-miR-520e-3p, hsa-miR-142-3p, hsa-miR-583, hsa-miR-7158-3p, hsa-miR-410-3p, hsa-miR-302a-3p, hsa-miR-5680, hsa-miR-642b-3p, hsa-miR-125a-5p, hsa-miR-6846-5p, hsa-miR-2116-3p, hsa-miR-2682-3p, hsa-miR-337-3p,
hsa-miR-208a-3p, hsa-miR-152-3p, hsa-miR-6807-5p, hsa-miR-3943, hsa-miR-4489, hsa-miR-7156-3p, hsa-miR-1272, hsa-miR-526b-3p, hsa-miR-6741-5p, hsa-miR-4668-5p, hsa-miR-6790-3p, hsa-miR-548ae-5p, hsa-miR-3152-3p, hsa-miR-216a-3p, hsa-miR-922, hsa-miR-552-5p, hsa-miR-1909-3p, hsa-miR-1267, hsa-miR-6754-5p, hsa-miR-3685, hsa-miR-34a-3p, hsa-miR-6778-5p, hsa-miR-1290, hsa-miR-4804-5p, hsa-miR-30a-5p,
hsa-miR-6734-5p, hsa-miR-151a-5p, hsa-miR-6128, hsa-miR-4779, hsa-miR-516a-3p, hsa-miR-4476, hsa-miR-6868-3p, hsa-miR-5186, hsa-miR-6789-3p, hsa-miR-515-5p, hsa-miR-1234-3p, hsa-miR-124-3p, hsa-miR-5582-5p, hsa-miR-6504-3p, hsa-miR-6759-5p, hsa-miR-548g-5p, hsa-miR-6887-5p, hsa-miR-495-5p, hsa-miR-6821-3p, hsa-miR-4761-3p, hsa-miR-4422, hsa-miR-4774-3p, hsa-miR-8085, hsa-miR-627-3p, hsa-miR-3682-3p,
hsa-miR-548ar-5p, hsa-miR-3679-3p, hsa-miR-20b-5p, hsa-miR-6507-5p, hsa-miR-516b-3p, hsa-miR-6784-3p, hsa-miR-3679-5p, hsa-miR-3140-5p, hsa-miR-425-5p, hsa-miR-5703, hsa-miR-3065-5p, hsa-miR-7150, hsa-miR-199a-5p, hsa-miR-548az-5p, hsa-miR-5087, hsa-miR-4673, hsa-miR-7157-5p, hsa-miR-6870-5p, hsa-miR-106b-5p, hsa-miR-6847-5p, hsa-miR-4269, hsa-miR-3125, hsa-miR-1251-3p, hsa-miR-875-3p, hsa-miR-629-5p,
hsa-miR-21-5p, hsa-miR-548n, hsa-miR-10b-5p, hsa-miR-4641, hsa-miR-548ap-5p, hsa-miR-4689, hsa-miR-6839-3p, hsa-miR-4291, hsa-miR-4312, hsa-miR-6802-3p, hsa-miR-6855-5p, hsa-miR-6505-5p, hsa-miR-7854-3p, hsa-miR-6792-5p, hsa-miR-3606-3p, hsa-miR-4507, hsa-miR-6843-3p, hsa-miR-664b-3p, hsa-miR-660-3p, hsa-miR-5089-5p, hsa-miR-9-5p, hsa-miR-6722-5p, hsa-miR-219a-1-3p, hsa-miR-1268b, hsa-miR-4787-5p,
hsa-miR-1224-5p, hsa-miR-4531, hsa-miR-328-5p, hsa-miR-340-3p, hsa-miR-6880-5p, hsa-miR-4676-5p, hsa-miR-1227-3p, hsa-miR-580-5p, hsa-miR-6792-3p, hsa-miR-548s, hsa-miR-589-5p, hsa-miR-4465, hsa-miR-8485, hsa-miR-4501, hsa-miR-5088-3p, hsa-miR-3928-3p, hsa-miR-302d-5p, hsa-miR-5683, hsa-miR-1247-5p, hsa-miR-449b-3p, hsa-miR-3605-5p, hsa-miR-6876-3p, hsa-miR-335-5p, hsa-miR-3621, hsa-miR-640,
hsa-miR-513c-3p, hsa-miR-3189-3p, hsa-miR-4722-5p, hsa-miR-365a-5p, hsa-miR-6715b-5p, hsa-miR-4288, hsa-miR-6889-5p, hsa-miR-3975, hsa-miR-186-5p, hsa-miR-30c-2-3p, hsa-miR-6134, hsa-miR-6890-3p, hsa-miR-3677-5p, hsa-miR-3150b-3p, hsa-miR-7-2-3p, hsa-miR-548o-5p, hsa-miR-1252-3p, hsa-miR-3158-5p, hsa-miR-200a-3p, hsa-miR-4265, hsa-miR-4638-5p, hsa-miR-3613-3p, hsa-miR-6832-5p, hsa-miR-6727-3p, hsa-miR-607,
hsa-miR-429, hsa-miR-502-3p, hsa-miR-5588-5p, hsa-miR-3940-5p, hsa-miR-605-5p, hsa-miR-2276-5p, hsa-miR-4692, hsa-miR-376a-3p, hsa-miR-4316, hsa-miR-1343-5p, hsa-miR-4528, hsa-miR-6746-3p, hsa-miR-542-5p, hsa-miR-6742-3p, hsa-miR-4512, hsa-miR-4488, hsa-miR-2277-5p, hsa-miR-4455, hsa-miR-449c-5p, hsa-miR-942-5p, hsa-miR-548ah-3p, hsa-miR-122b-5p, hsa-miR-568, hsa-miR-6775-3p, hsa-miR-96-3p,
hsa-miR-665, hsa-miR-548f-3p, hsa-miR-301b-3p, hsa-miR-6783-5p, hsa-miR-6817-5p, hsa-miR-3976, hsa-miR-6754-3p, hsa-miR-376c-3p, hsa-miR-6816-5p, hsa-miR-3074-5p, hsa-miR-4758-3p, hsa-miR-1587, hsa-miR-302c-3p, hsa-miR-609, hsa-miR-5589-3p, hsa-miR-2861, hsa-miR-1193, hsa-miR-4425, hsa-miR-6883-5p, hsa-miR-374c-5p, hsa-miR-4271, hsa-miR-4527, hsa-miR-3140-3p, hsa-miR-4433b-5p, hsa-miR-1269a,
hsa-miR-6728-3p, hsa-miR-4524b-3p, hsa-miR-3175, hsa-miR-136-5p, hsa-miR-655-3p, hsa-miR-6769b-5p, hsa-miR-6826-5p, hsa-miR-548ad-5p, hsa-miR-3127-5p, hsa-miR-4746-5p, hsa-miR-548bb-5p, hsa-miR-616-5p, hsa-miR-651-3p, hsa-miR-6888-5p, hsa-miR-3922-5p, hsa-miR-421, hsa-miR-5000-3p, hsa-miR-6508-3p, hsa-miR-3135a, hsa-miR-6804-5p, hsa-miR-6871-5p, hsa-miR-365a-3p, hsa-miR-6893-3p, hsa-miR-548c-3p, hsa-miR-5589-5p,
hsa-miR-3675-3p, hsa-miR-3129-3p, hsa-miR-1249-5p, hsa-miR-6871-3p, hsa-miR-891b, hsa-miR-320d, hsa-miR-139-5p, hsa-miR-6877-5p, hsa-miR-6821-5p, hsa-miR-4656, hsa-miR-6073, hsa-miR-5188, hsa-miR-4326, hsa-miR-6828-5p, hsa-miR-1973, hsa-miR-4463, hsa-miR-4267, hsa-miR-367-5p, hsa-miR-6893-5p, hsa-miR-18a-5p, hsa-miR-567, hsa-miR-4705, hsa-miR-4649-5p, hsa-miR-4663, hsa-miR-135a-5p,
hsa-miR-3145-3p, hsa-miR-16-2-3p, hsa-miR-4429, hsa-miR-3120-3p, hsa-miR-130b-5p, hsa-miR-502-5p, hsa-miR-4731-3p, hsa-miR-3128, hsa-miR-520g-3p, hsa-miR-181b-5p, hsa-miR-342-3p, hsa-miR-376b-3p, hsa-miR-1276, hsa-miR-4784, hsa-miR-4778-3p, hsa-miR-520f-5p, hsa-miR-203b-3p, hsa-miR-548z, hsa-miR-486-3p, hsa-miR-3151-3p, hsa-miR-4500, hsa-miR-4447, hsa-miR-4424, hsa-miR-181d-5p, hsa-miR-5590-3p,
hsa-miR-221-3p, hsa-miR-671-5p, hsa-miR-6836-5p, hsa-miR-6721-5p, hsa-let-7f-5p, hsa-miR-19b-3p, hsa-miR-6762-3p, hsa-miR-153-3p, hsa-miR-4729, hsa-miR-3181, hsa-miR-6834-5p, hsa-miR-548au-5p, hsa-miR-4511, hsa-miR-5196-3p, hsa-miR-3143, hsa-miR-589-3p, hsa-miR-373-3p, hsa-miR-6857-3p, hsa-miR-203a-3p, hsa-miR-4709-5p, hsa-miR-6864-5p, hsa-miR-6777-3p, hsa-miR-7843-3p, hsa-miR-4660, hsa-miR-8065,
hsa-miR-4694-3p, hsa-miR-199b-5p, hsa-miR-4640-3p, hsa-miR-4325, hsa-miR-676-3p, hsa-miR-541-3p, hsa-miR-7843-5p, hsa-miR-106a-5p, hsa-miR-759, hsa-miR-6739-3p, hsa-miR-6743-3p, hsa-miR-423-3p, hsa-miR-6801-3p, hsa-miR-3681-3p, hsa-miR-764, hsa-miR-6844, hsa-miR-4735-5p, hsa-miR-6780a-3p, hsa-miR-15b-3p, hsa-miR-5009-3p, hsa-miR-4701-3p, hsa-miR-499a-5p, hsa-miR-4662a-3p, hsa-miR-548ar-3p, hsa-miR-3689c,
hsa-miR-1231, hsa-miR-1233-5p, hsa-miR-4681, hsa-miR-504-3p, hsa-miR-193b-3p, hsa-miR-3126-5p, hsa-miR-422a, hsa-miR-548aa, hsa-miR-26b-5p, hsa-miR-7113-5p, hsa-miR-132-3p, hsa-miR-615-3p, hsa-miR-1299, hsa-let-7a-2-3p, hsa-miR-4508, hsa-miR-6865-5p, hsa-miR-6072, hsa-miR-4520-5p, hsa-miR-3137, hsa-miR-645, hsa-miR-1207-3p, hsa-miR-4505, hsa-miR-570-3p, hsa-miR-3936, hsa-miR-3622b-5p,
hsa-miR-3688-3p, hsa-miR-1238-3p, hsa-miR-142-5p, hsa-miR-7151-3p, hsa-miR-7106-5p, hsa-miR-4793-5p, hsa-miR-1468-3p, hsa-miR-4724-3p, hsa-miR-4720-5p, hsa-miR-191-5p, hsa-miR-324-5p, hsa-miR-3196, hsa-miR-125b-2-3p, hsa-miR-608, hsa-miR-548ab, hsa-miR-3917, hsa-miR-365b-3p, hsa-miR-6727-5p, hsa-miR-509-5p, hsa-miR-4741, hsa-miR-4503, hsa-miR-921, hsa-miR-383-3p, hsa-miR-202-5p, hsa-miR-577,
hsa-miR-6777-5p, hsa-miR-548b-5p, hsa-miR-519e-5p, hsa-miR-548ap-3p, hsa-miR-6769a-5p, hsa-miR-586, hsa-miR-3689b-3p, hsa-miR-4721, hsa-miR-4640-5p, hsa-miR-138-5p, hsa-miR-1-3p, hsa-miR-4436a, hsa-miR-4529-3p, hsa-miR-100-5p, hsa-miR-2355-5p, hsa-miR-3978, hsa-miR-218-5p, hsa-miR-576-5p, hsa-miR-3612, hsa-miR-6772-5p, hsa-miR-6827-3p, hsa-miR-103b, hsa-miR-514a-5p, hsa-miR-6836-3p, hsa-miR-4442,
hsa-miR-4492, hsa-miR-411-5p, hsa-miR-181c-5p, hsa-miR-4708-3p, hsa-miR-376a-5p, hsa-miR-6762-5p, hsa-miR-5572, hsa-miR-4534, hsa-miR-6760-5p, hsa-miR-6756-5p, hsa-miR-1262, hsa-miR-5692b, hsa-miR-6765-3p, hsa-miR-3942-3p, hsa-miR-302f, hsa-miR-7110-3p, hsa-miR-197-3p, hsa-miR-4309, hsa-miR-6722-3p, hsa-miR-3615, hsa-miR-3192-3p, hsa-miR-6740-5p, hsa-miR-500b-3p, hsa-miR-6804-3p, hsa-miR-1228-3p,
hsa-miR-6511b-3p, hsa-miR-6772-3p, hsa-miR-4706, hsa-miR-5582-3p, hsa-miR-6766-3p, hsa-miR-143-3p, hsa-miR-219a-5p, hsa-miR-1273h-3p, hsa-miR-548o-3p, hsa-miR-33a-5p, hsa-miR-192-3p, hsa-miR-654-3p, hsa-miR-6515-3p, hsa-miR-126-5p, hsa-miR-3622a-3p, hsa-miR-96-5p, hsa-miR-196a-3p, hsa-miR-876-5p, hsa-miR-744-3p, hsa-miR-6806-5p, hsa-miR-6090, hsa-miR-6797-5p, hsa-miR-431-5p, hsa-miR-6788-5p, hsa-miR-1178-5p,
hsa-miR-374a-5p, hsa-miR-92a-2-5p, hsa-let-7c-3p, hsa-miR-125a-3p, hsa-miR-6832-3p, hsa-miR-4756-5p, hsa-miR-432-3p, hsa-miR-6813-5p, hsa-miR-4264, hsa-miR-186-3p, hsa-miR-3671, hsa-miR-371b-5p, hsa-miR-5187-3p, hsa-miR-20a-3p, hsa-miR-3121-5p, hsa-miR-8080, hsa-miR-8082, hsa-miR-3646, hsa-miR-6885-5p, hsa-miR-3617-3p, hsa-miR-4514, hsa-miR-4495, hsa-miR-504-5p, hsa-miR-6744-3p, hsa-miR-6765-5p,
hsa-miR-548h-3p, hsa-miR-588, hsa-miR-6787-5p, hsa-miR-4464, hsa-miR-6741-3p, hsa-miR-526b-5p, hsa-miR-548ad-3p, hsa-miR-6813-3p, hsa-miR-128-3p, hsa-miR-559, hsa-miR-155-3p, hsa-miR-548h-5p, hsa-miR-2054, hsa-miR-454-5p, hsa-miR-29a-3p, hsa-miR-371a-3p, hsa-miR-4687-5p, hsa-miR-4684-3p, hsa-miR-3135b, hsa-miR-6885-3p, hsa-miR-7152-5p, hsa-miR-3122, hsa-miR-4653-5p, hsa-miR-6733-3p, hsa-miR-29b-3p,
hsa-miR-524-5p, hsa-miR-4517, hsa-miR-6882-3p, hsa-miR-450a-2-3p, hsa-miR-144-5p, hsa-miR-1285-3p, hsa-miR-4781-3p, hsa-miR-635, hsa-miR-361-3p, hsa-miR-548m, hsa-miR-6785-5p, hsa-miR-4258, hsa-miR-658, hsa-miR-4519, hsa-miR-596, hsa-miR-3619-5p, hsa-miR-512-5p, hsa-miR-433-3p, hsa-miR-103a-2-5p, hsa-miR-1288-3p, hsa-miR-6856-3p, hsa-miR-6780b-5p, hsa-miR-1273h-5p, hsa-miR-7113-3p, hsa-miR-3180-3p,
hsa-miR-374b-5p, hsa-miR-4781-5p, hsa-miR-670-5p, hsa-miR-496, hsa-miR-6751-3p, hsa-miR-4760-5p, hsa-miR-3123, hsa-miR-4524a-5p, hsa-miR-7853-5p, hsa-miR-4796-3p, hsa-miR-548aw, hsa-miR-508-3p, hsa-miR-4651, hsa-miR-6857-5p, hsa-miR-340-5p, hsa-miR-597-5p, hsa-miR-6858-5p, hsa-miR-574-5p, hsa-miR-3620-3p, hsa-miR-140-5p, hsa-miR-4726-3p, hsa-miR-550b-2-5p, hsa-miR-548x-5p, hsa-miR-4715-3p, hsa-miR-5694,
hsa-miR-501-3p, hsa-miR-365b-5p, hsa-miR-149-5p, hsa-miR-6876-5p, hsa-miR-495-3p, hsa-miR-6729-5p, hsa-miR-3914, hsa-miR-642a-3p, hsa-miR-6749-3p, hsa-miR-6816-3p, hsa-miR-326, hsa-miR-15b-5p, hsa-miR-30a-3p, hsa-miR-4294, hsa-miR-374b-3p, hsa-miR-885-5p, hsa-miR-892a, hsa-miR-4684-5p, hsa-miR-6728-5p, hsa-miR-4708-5p, hsa-miR-1972, hsa-miR-548b-3p, hsa-miR-2467-3p, hsa-miR-2117, hsa-miR-761,
hsa-miR-329-5p, hsa-miR-4281, hsa-miR-331-3p, hsa-miR-4723-5p, hsa-miR-548e-5p, hsa-miR-1912-3p, hsa-miR-4691-3p, hsa-miR-939-3p, hsa-miR-515-3p, hsa-miR-5001-5p, hsa-miR-323a-5p, hsa-miR-548ay-5p, hsa-miR-5001-3p, hsa-miR-539-5p, hsa-miR-6085, hsa-miR-6735-5p, hsa-miR-4672, hsa-miR-4707-5p, hsa-miR-377-5p, hsa-miR-92b-3p, hsa-miR-584-3p, hsa-miR-650, hsa-miR-3714, hsa-miR-939-5p, hsa-miR-641,
hsa-miR-2392, hsa-miR-6864-3p, hsa-miR-4427, hsa-miR-625-5p, hsa-miR-17-3p, hsa-miR-3119, hsa-miR-3622a-5p, hsa-miR-6858-3p, hsa-miR-1288-5p, hsa-miR-1827, hsa-miR-1976, hsa-miR-3183, hsa-miR-384, hsa-miR-203a-5p, hsa-miR-766-3p, hsa-miR-4322, hsa-miR-4725-5p, hsa-miR-3937, hsa-miR-7111-5p, hsa-miR-4428, hsa-miR-6069, hsa-miR-4696, hsa-miR-508-5p, hsa-miR-548aq-3p, hsa-miR-5196-5p,
hsa-miR-510-5p, hsa-miR-135b-5p, hsa-miR-93-5p, hsa-miR-6795-3p, hsa-miR-6831-3p, hsa-miR-6509-5p, hsa-miR-204-3p, hsa-miR-6881-3p, hsa-miR-4279, hsa-miR-194-5p, hsa-miR-6510-3p, hsa-miR-2115-5p, hsa-miR-208b-5p, hsa-miR-4473, hsa-miR-1297, hsa-miR-654-5p, hsa-miR-3672, hsa-miR-652-3p, hsa-miR-4723-3p, hsa-miR-8052, hsa-miR-3911, hsa-miR-514a-3p, hsa-miR-380-3p, hsa-miR-92a-3p, hsa-miR-1914-5p,
hsa-miR-582-5p, hsa-miR-4441, hsa-miR-592, hsa-miR-6852-5p, hsa-miR-548ae-3p, hsa-miR-4740-5p, hsa-miR-512-3p, hsa-miR-4695-5p, hsa-miR-6129, hsa-miR-4446-5p, hsa-miR-138-2-3p, hsa-miR-4437, hsa-miR-4498, hsa-miR-509-3-5p, hsa-miR-185-5p, hsa-miR-27b-5p, hsa-miR-1205, hsa-miR-6083, hsa-miR-148a-5p, hsa-miR-7847-3p, hsa-miR-25-3p, hsa-miR-1185-2-3p, hsa-miR-6774-5p, hsa-miR-6872-3p, hsa-miR-633,
hsa-miR-3678-3p, hsa-miR-6503-5p, hsa-miR-3665, hsa-miR-6793-3p, hsa-miR-7158-5p, hsa-miR-8058, hsa-miR-944, hsa-miR-7112-5p, hsa-miR-6848-5p, hsa-miR-3173-3p, hsa-miR-6873-3p, hsa-miR-23a-5p, hsa-miR-8057, hsa-miR-653-3p, hsa-miR-4469, hsa-miR-516b-5p, hsa-miR-216a-5p, hsa-miR-4515, hsa-miR-545-5p, hsa-miR-122-5p, hsa-miR-619-5p, hsa-miR-6088, hsa-miR-491-5p, hsa-miR-6810-3p, hsa-miR-498-5p,
hsa-miR-1910-3p, hsa-miR-4649-3p, hsa-miR-30c-5p, hsa-miR-3649, hsa-miR-4734, hsa-miR-4999-5p, hsa-miR-3065-3p, hsa-miR-4727-5p, hsa-miR-183-3p, hsa-miR-22-3p, hsa-miR-4644, hsa-miR-4747-3p, hsa-miR-4783-3p, hsa-miR-26a-5p, hsa-miR-33a-3p, hsa-miR-3167, hsa-miR-4671-3p, hsa-miR-6796-5p, hsa-miR-328-3p, hsa-miR-6764-5p, hsa-miR-6851-3p, hsa-miR-519d-5p, hsa-miR-6745, hsa-miR-6780a-5p, hsa-miR-483-3p,
hsa-miR-1268a, hsa-miR-30e-3p, hsa-miR-1203, hsa-miR-361-5p, hsa-miR-548d-5p, hsa-miR-6879-5p, hsa-miR-7160-5p, hsa-miR-206, hsa-miR-3187-5p, hsa-miR-3925-3p, hsa-miR-3185, hsa-miR-551b-5p, hsa-miR-548ah-5p, hsa-miR-21-3p, hsa-miR-1301-3p, hsa-miR-8068, hsa-miR-190a-3p, hsa-miR-6780b-3p, hsa-miR-5009-5p, hsa-miR-548ac, hsa-miR-6130, hsa-miR-575, hsa-miR-5583-3p, hsa-miR-2276-3p, hsa-miR-6829-3p,
hsa-miR-373-5p, hsa-miR-4268, hsa-miR-6812-5p, hsa-miR-542-3p, hsa-miR-214-3p, hsa-miR-7515, hsa-miR-4292, hsa-miR-4751, hsa-miR-4270, hsa-miR-4306, hsa-miR-4793-3p, hsa-miR-4540, hsa-miR-367-3p, hsa-miR-330-5p, hsa-miR-3155b, hsa-miR-525-5p, hsa-miR-1292-3p
